Organism: Caenorhabditis elegans
Source: WormBase phenotype annotations

Genes whose perturbation gives this phenotype (4):
- F46A8.5 (Galectin): (allele) WBPaper00061756
- gcy-28 (Receptor-type guanylate cyclase gcy-28): (allele) WBPaper00032215
- lgc-55 (Ligand-Gated ion Channel): (allele) WBPaper00058912
- tdc-1 (Tyrosine decarboxylase): (allele) WBPaper00058912

Further genes annotated to more specific terms (70):
21ur-12283, 21ur-2713, 21ur-7573, arl-13, arl-3, arl-8, C02C6.16, ccpp-1, ceh-28, cha-1, cil-7, cmk-1, crh-1, ctl-2, daf-19, deg-3, des-2, dhc-1, dlk-1, dyf-13, dyf-18, dyf-2, dyf-5, dyn-1, eat-18,
ebp-3, egl-1, egl-30, egl-4, F20C5.11, flp-17, gar-3, gcy-33, H01G02.4, inpp-5K, ire-1, K03A11.8, kap-1, klp-11, klp-6, lev-10, lin-39, mapk-15, mcu-1, moag-4, osm-3, oxy-5, par-1, ptl-1, rig-3,
sql-1, srtx-1, tax-2, tax-4, tph-1, tps-2, ttll-11, ttx-3, uev-3, unc-104, unc-115, unc-116, unc-16, unc-18, unc-69, unc-76, wdr-60, Y54G11A.22, Y54G11A.24, ZK1290.18

Phenotype: neuron physiology phenotype
Animals exhibit variations in any physical or chemical process required for the neuron to carry out its normal functions or activities or be able to perceive and respond to cues, compared to control animals.
Identifier: WBPhenotype:0002563
Synonyms: neuron physiology abnormal; neuron physiology variant
Parent terms: is a cell physiology phenotype; is a nervous system physiology variant
Child terms with annotated genes: ciliated neuron physiology variant (31); neuron function reduced (8); anterograde transport variant (8); neuronal ion channel clustering defective (2); thermoreceptor currents absent (4); neuron activation variant (12); axonal transport variant (3); retrograde transport variant (4); neuron calcium transient levels variant (10); axotomy response variant (2)
